# TYRO3 human kinase ARCHS4 coexpression

Organism: Homo sapiens
Source: Enrichr library ARCHS4 Kinases Coexp
Set type: genes whose expression correlates most with the named gene across public RNA-seq samples
Resource: http://amp.pharm.mssm.edu/archs4

Genes (299):
ABCA2, ACSL6, ADAM11, ADAM22, ADAMTS4, ADCY1, ADCY2, ADGRB2, ADGRL1, ADORA1, AGAP1, AGGF1, AIF1L, AK5, ALDH7A1, ANKRD24, APBB1, APLP1, ARHGDIG, ARHGEF25, ARHGEF4, ARHGEF9, ARNT2, ASPNAT, ATP1A2,
ATP1A3, ATP1B2, ATP2B2, ATP2B3, B3GAT1, B4GAT1, BRSK1, BRSK2, BSN, CA11, CA5A, CABP1, CACNA1A, CACNG3, CACNG7, CACNG8, CADM3, CADM4, CALM3, CALN1, CALY, CAMK2A, CAMK2B, CASKIN1, CCK,
CDH22, CDK5R2, CDKL5, CECR2, CEND1, CERS1, CHD5, CHN1, CHRM1, CHST12, CLEC18B, CLIP3, CLSTN1, CLSTN3, CNDP1, CNKSR2, CNP, CNTNAP1, CORO2B, CPLX1, CPLX2, CTNND2, DDN, DIRAS1, DIRAS2,
DISP2, DLG4, DLGAP1, DLGAP3, DNAJC6, DNM1, DOC2A, DOC2B, DOCK3, DPP6, ENHO, ENO2, EPB41L1, FAIM2, FAM131A, FAM131B, FAM163B, FBXO2, FBXO44, FGFR3, FRRS1L, GABBR1, GABBR2, GABRA1, GABRA6,
GABRD, GALNT17, GALNT9, GAS7, GDF5, GNAO1, GPR173, GPR37L1, GPRC5B, GRIN1, GRIN2C, GRM4, GYG2P1, HAPLN2, HAPLN4, HCN2, HERC2P5, HPCA, HPCAL4, HSPA12A, INPP5F, INSYN1, IQSEC3, JPH3, JPH4,
KCNA1, KCNA2, KCNC1, KCNH3, KCNJ10, KCNJ4, KCNJ9, KCNQ2, KCNS1, KCNT1, KIAA0513, KIF1A, KIF3C, KIF5A, KNDC1, LGI3, LGI4, LHFPL4, LINGO1, LMTK3, LRTM2, LYNX1, MAG, MAP1A, MAP3K9,
MAPK4, MAPK8IP1, MAPK8IP2, MAPT, MBP, MCF2L, MCF2L2, MGAT5B, MOBP, MOG, MT3, MTURN, MZT2A, NAPB, NCDN, NCS1, NDRG2, NDRG4, NDUFV3, NFASC, NGEF, NPFFR1, NPTX1, NPTXR, NRGN,
NRXN2, NTRK3, NXPH3, NYAP1, OLFM1, OPCML, OSBPL1A, PACSIN1, PALM, PAQR6, PCDHGC5, PDE1B, PDXP, PDZD4, PGBD5, PHF24, PHYHIP, PIANP, PITPNM3, PLCXD1, PLEKHB1, PLEKHH1, PNMA8A, PNMA8B, PPFIA4,
PPP2R2C, PRKAR1B, PRKCG, PRKCZ, PRRT1, PRRT2, PRXL2A, PSD, PSD3, PTGDS, RAB11FIP4, RAB3A, RAB6B, RAPGEF4, RASGRF1, RBFOX1, RBFOX3, REEP2, RIMS3, RIMS4, RND2, RP11-341D18.6, RP11-545A16.3, RP5-1187M17.10, RPH3A,
RPS6KA5, RUNDC3A, SALL2, SCAMP5, SCD5, SCN2B, SCN3B, SCN8A, SEC14L5, SELENOW, SEPTIN3, SEPTIN4, SEPTIN5, SEPTIN8, SEZ6L2, SFXN5, SH2D4B, SH3GL2, SLC12A5, SLC17A7, SLC22A17, SLC25A23, SLC35E3, SLC6A17, SLC6A7,
SLC8A2, SMIM10L2A, SNAP25, SNAP91, SNCB, SNPH, SOX2, SPTBN2, SPTBN4, SRCIN1, STMN3, STX1B, STXBP1, SULT4A1, SV2A, SV2B, SVOP, SYN1, SYN2, SYNGR1, SYP, SYT1, SYT11, TAFA5, THRA,
TLCD2, TMEM130, TMEM145, TMEM151A, TMEM151B, TMEM178A, TMEM59L, TPPP, TSPAN7, TTBK1, TTC7B, TUBB4A, UNC13A, UNC5A, VAMP2, VSNL1, VXN, WASF3, ZBTB8B, ZNF365, ZNF445, ZNF532, ZNF652P1, ZNF8
